Organism: Drosophila melanogaster
Source: FlyEnrichr library GO Biological Process GeneRIF
Set type: genes linked to the term through PubMed papers that mention both

Genes (18):
cact dl DnaJ-1 edin Galphaf heix hh jumu kn lz Mlf N Pvr Rho1 sd Tig ush yki

Gene set: regulation of hemopoiesis (GO:1903706)
